GO term: lysophospholipid acyltransferase activity
Species: Danio rerio
Database: Gene Ontology annotations
Description: Catalysis of the transfer of acyl groups from an acyl-CoA to a lysophospholipid.
Identifier: GO:0071617
Parent terms: is a acyltransferase activity, transferring groups other than amino-acyl groups
Child terms with annotated genes: lysophosphatidic acid acyltransferase activity (13)
Aspect: molecular function
Evidence codes: IBA biological aspect of ancestor

Genes annotated directly (1):
- mboat7 (membrane bound O-acyltransferase domain containing 7): enables, IBA

Further genes annotated to more specific terms (13):
- abhd4 (abhydrolase domain containing 4, N-acyl phospholipase B)
- abhd5a (abhydrolase domain containing 5, lysophosphatidic acid acyltransferase a)
- abhd5b (abhydrolase domain containing 5, lysophosphatidic acid acyltransferase b)
- abhd8a (abhydrolase domain containing 8a)
- agpat3 (1-acylglycerol-3-phosphate O-acyltransferase 3)
- agpat4 (1-acylglycerol-3-phosphate O-acyltransferase 4 (lysophosphatidic acid acyltransferase, delta))
- agpat5 (1-acylglycerol-3-phosphate O-acyltransferase 5 (lysophosphatidic acid acyltransferase, epsilon))
- agpat9l (1-acylglycerol-3-phosphate O-acyltransferase 9, like)
- gpat3 (glycerol-3-phosphate acyltransferase 3)
- lclat1 (lysocardiolipin acyltransferase 1)
- lpcat1 (lysophosphatidylcholine acyltransferase 1)
- lpcat2 (lysophosphatidylcholine acyltransferase 2)
- lpcat4 (lysophosphatidylcholine acyltransferase 4)
